Compound: SD-70
Species: Homo sapiens
Database: Probes & Drugs

Targets (15):
- ALOX12 (arachidonate 12-lipoxygenase, 12S type): biochemical pActivity 5.0
- CAWG_05553: cellular pActivity 5.71
- FBXO3 (F-box protein 3): biochemical pActivity 5.5
- HTT (huntingtin): biochemical pActivity 5.4
- KDM4C (lysine demethylase 4C): biochemical pActivity 4.52
- KDM4E (lysine demethylase 4E): biochemical pActivity 4.45
- L3MBTL1 (L3MBTL histone methyl-lysine binding protein 1): biochemical pActivity 4.45
- LEF: biochemical pActivity 5.0
- LMNA (lamin A/C): biochemical pActivity 5.05
- MAPK1 (mitogen-activated protein kinase 1): biochemical pActivity 5.9
- MITF (melanocyte inducing transcription factor): cellular pActivity 5.09
- RORC (RAR related orphan receptor C): biochemical pActivity 5.42
- SKA: biochemical pActivity 5.61
- TP53 (tumor protein p53): biochemical pActivity 5.4
- TSHR (thyroid stimulating hormone receptor): biochemical pActivity 4.8
